Organism: Sus scrofa
Source: Gene Ontology annotations
Aspect: molecular function
Evidence codes: IBA biological aspect of ancestor; IEA electronic annotation; ISS sequence or structural similarity

Genes annotated directly (5):
- ND3: enables, IEA; ISS; IBA
- ND2: enables, IEA; ISS; IBA
- ND5: contributes to, IEA | enables, IEA; ISS
- NDUFS7: enables, IBA
- NDUFS1: contributes to, IBA | enables, IEA

Genes annotated directly: enables, IEA; ISS (4):
ND6, ND1, ND4L, ND4

Genes annotated directly: enables, IEA (9):
A0A8W4F6I5, A0A8W4FK40, NDUFB7, NDUFS2, NDUFS3, NDUFS4, NDUFS8, NDUFV1, NDUFV2

GO term: NADH dehydrogenase (ubiquinone) activity
Catalysis of the reaction: NADH + ubiquinone + 5 H+(in) = NAD+ + ubiquinol + 4 H+(out).
Identifier: GO:0008137
Synonyms: ubiquinone reductase activity
Parent terms: is a NADH dehydrogenase activity; is a electron transfer activity; is a proton transmembrane transporter activity; is a oxidoreduction-driven active transmembrane transporter activity; is a oxidoreductase activity, acting on NAD(P)H, quinone or similar compound as acceptor; is a active monoatomic ion transmembrane transporter activity
